heart septal defect
Rattus norvegicus, Rat Genome Database disease ontology annotations

Abnormalities in any part of the HEART SEPTUM resulting in abnormal communication between the left and the right chambers of the heart. The abnormal blood flow inside the heart may be caused by defects in the ATRIAL SEPTUM, the VENTRICULAR SEPTUM, or both.

Identifier: DOID:1681
Synonyms: cardiac septal defects; congenital heart septal defects; congenital septal defect of heart; heart septal defects; septal defect
Parent terms: is a congenital heart disease
Child terms with annotated genes: syndromic microphthalmia 2 (1); ventricular septal defect (256); atrial heart septal defect (274); Aortopulmonary Septal Defect (15); HEART AND BRAIN MALFORMATION SYNDROME (1); CHOPS Syndrome (1)
Further genes annotated only to more specific terms: 412
Evidence codes: ISO sequence orthology

Genes annotated directly (9):
- Tll1 (tolloid-like 1): ISO PMID:10331975
- Cited2 (Cbp/p300 interacting transactivator with ED-rich tail 2): ISO from CTD PMID:16287139
- Pcsk5 (proprotein convertase subtilisin/kexin type 5): ISO from CTD PMID:18519639
- Nkx2-5 (NK2 homeobox 5): ISO PMID:12112663
- Mtrr (5-methyltetrahydrofolate-homocysteine methyltransferase reductase): ISO PMID:22179537
- Tbx2 (T-box transcription factor 2): ISO PMID:30525309 | susceptibility, ISO PMID:30262811
- Bmpr2 (bone morphogenetic protein receptor type 2): ISO PMID:21070126
- Creld1 (CRELD disulfide isomerase 1): susceptibility, ISO PMID:12632326
- Pitx2 (paired-like homeodomain 2): ISO PMID:23361844
